# Microglossia

Organism: Homo sapiens
Source: DisGeNET, all sources
Class: Congenital Abnormality

Score 0.1 to 0.3 (17):
CHN1, COL7A1, DHCR7, ECM1, EDN1, GLI3, GNAI3, TRIM37, OTX2, PLCB4, PRRX1, RBBP8, TBX15, WFS1, PTDSS1, LMNB2, MYMK

Score below 0.1, mostly text-mined (2):
ACVR1, TBX1

UMLS: C0025988
